Organism: Homo sapiens
Source: Rat Genome Database disease ontology annotations
Evidence codes: IAGP association of genotype and phenotype

Genes annotated directly (1):
- STX1B (syntaxin 1B): IAGP from ClinVar; IAGP from OMIM; IAGP from ClinVar PMID:16199547; 6 more

Disease: generalized epilepsy with febrile seizures plus 9
A generalized epilepsy with febrile seizures plus that has material basis in heterozygous mutation in STX1B on chromosome 16p11.2.
Identifier: DOID:0111301
Synonyms: GEFS+9; GEFS+, type 9; GEFSP9; generalised epilepsy with febrile seizures plus 9; generalised epilepsy with febrile seizures plus type 9; generalized epilepsy with febrile seizures plus, type 9
Parent terms: is a generalized epilepsy with febrile seizures plus
